Proteolysis general: cysteine: cathepsin
Caenorhabditis elegans, WormCat

Genes (19):
Y16B4A.2, Y40H7A.10, C32B5.13, Y51A2D.1, ctsa-3.1, cpl-1, Y65B4A.2, ctsa-3.2, Y71H2AM.25, ctsa-2, Y71H2AR.2, Y51A2D.8, C32B5.7, tag-329, ctsa-1.1, cpr-1, ctsa-4.2, ctsa-4.1, cpr-2
